Organism: Homo sapiens
Source: ChEA3 tissue library, upper GI
Content: genes co-expressed with the factor in samples of this tissue

Co-expressed genes (300):
RBMX2P1, RP11-106E7.1, HDAC1P1, RPS4XP20, RP11-1042B17.1, MIX23P3, SHISA8, AC067945.3, SETP4, URAHP, ATP5MC1P6, TM4SF19-DYNLT2B, ELAC1, LRRC19, ZSCAN16, RP11-588L15.1, NPAS1, GMNC, AMER3, WNT10B, CDC20B, RP11-268I9.1, ATG4B, PF4V1, RP11-15H20.2,
AC007899.3, TPM3P4, POU5F1P5, RP11-294O2.1, TCHH, AC021016.7, RPL39P18, WDR55, HSPA8P16, TSPYL6, HERC4, AC005229.7, ABC7-42418200C9.1, RP11-457M11.6, IRF4, RNF144A, AP000568.2, AC074141.1, RP4-758J24.4, PAEP, CTA-268H5.9, WDR12, FNBP1P1, RP1-34B20.4, HSPE1P10,
THUMPD1, RP3-384D21.2, MAP4K2, NFYAP1, SPIB, NXF4, SNRPA1, MTCO3P21, GAL3ST3, NFX1, AC005014.5, RPL21P106, RPS24P8, ZNF843, KDM4B, UVSSA, RP11-298C3.2, SMOC1, RNF114, CKS1BP7, TDRD6, PLA2G4A, RPS7P8, KMT5C, ZDHHC17,
NIFK, SLC22A25, KCNK1, PPIL4, KANK4, RP11-606M12.1, ARHGAP15, CHUK, TIGD2, HOMEZ, VDAC1P8, SETD2, LLNLR-285B5.1, TYW3, AC023283.1, NSMCE1, AC092933.3, RPS7P15, CEACAM19, AC020983.5, MCAT, SHPRH, SOHLH2, GCFC2, NTN5,
RPL15P21, HINFP, ZFP28, RPL32P26, STPG1, ZNF425, SERAC1, RPS15AP5, RP11-18B3.2, RP11-301G23.1, POLN, WASH7P, PCCB, SERBP1P1, RP11-69L16.5, INTS11, RP11-213G2.1, RP11-327P2.7, RPL12P39, RP11-462L8.2, PRAMEF1, METTL2A, UBA52P3, RP11-203I2.2, PAQR8,
REEP6, CTB-159G17.4, SNAPC1, NRL, RP11-729L2.2, AICDA, HDAC9, NPW, PRDM5, KLHL27, ADAMTSL2, CTD-2533K21.1, RPL23AP55, PIK3CG, KRR1, RP11-47G4.1, WDR11, RP11-566K19.12, RP4-728D4.3, HAVCR2, SEPTIN7P6, FAM86GP, TRMT2A, CTD-2547L16.3, PLIN2,
ANKS4B, NOP56P2, RP11-231N9.1, URGCP, LAMTOR5P1, SH3YL1, RHD, RP3-522D1.2, CINP, NTAN1P2, VCF2, CLEC12B, ILDR1, ZNF207, OFD1, SLC4A11, FYB2, RPA4, PHF21B, C16orf54, LHCGR, MYO1G, FBXO34, GREB1, OR7E14P,
RPSAP5, RP11-162A12.3, COL26A1, CTD-3066C23.1, RP11-144L1.8, NXT1P1, ADAMTS7P4, RP11-517P14.7, CELA2A, WDR19, RP11-417L14.1, RPS25, SLC25A39P1, OR6M2P, CNBD1, NDUFB4P1, RP11-318K12.1, AC013404.1, RP11-568K15.1, FABP2, SALL4P7, HECW2, CRYZ, AC016727.3, SV2B,
FBXL20, PIK3C3, RPL9P31, MYL12BP2, ZNF154, MAP10, UBA52P5, DLG1, ZNF713, RP5-1174J21.2, RPL34P17, RPS3P7, FAM81A, TMC4, DDO, GPATCH11, UBE2G2, FPGT-TNNI3K, GPR143, RP3-403A15.1, KRTAP5-4, ZNF511, EEF1A1P36, SLC52A2, HARBI1,
AC139103.1, RBM6, NPM1P5, FRG1JP, HMGB1P31, CDH6, HSPD1P8, ECHDC1, RP11-65B23.3, GSTA5, AC009237.8, RASGEF1B, NAA20, RP11-603B24.1, TMEM39A, FAM221B, ZNF568, TENT2, YWHAZP6, RP11-111M22.2, ZSWIM5P1, NAA25, RP11-5P22.1, RP11-378G13.2, GCM2,
PSG5, RBM39, RPS4XP10, BTN3A2, LRRC3B, RABGAP1, RBM28, ALCAM, DHRS9, AC069542.1, HHLA2, MMP24, PNLIPP1, BRDT, POLE3, RP11-350O14.18, COL11A1, NEIL2, IHO1, CH17-164J11.1, PPID, IKZF5, RP11-10D7.5, OR6C75, RP5-878I13.1,
RP11-3K24.2, CNTN6, DDX50P1, ZNF543, RPL12P15, MEN1, RP11-846F4.6, RP11-1042B17.2, UBE2E1, H2BC26, BTF3P14, C14orf93, MUCL1, RRAS2, FANCL, FAM32A, RABEP2, RTRAF, RP11-153I24.5, RP11-307O1.1, ASCL3, SALL3, DNAJB1P1, ZNF18, RP11-195C7.3

Transcription factor: ZNF350 (zinc finger protein 350)
